Organism: Homo sapiens
Source: Enrichr library Rummagene signatures
Set type: gene sets mined from supplementary tables of open-access papers
Resource: https://rummagene.com/

Labelled down (501):
ABCB5, ABCC5, ACBD6, ACSF3, ACSS3, ADAM22, ADAP2, ADAT2, ADCY10, ADGRG2, ADPGK, AFDN, AFF1, AIFM1, AKAP11, AKAP7, AKT2, ALG3, AMMECR1L, ANGPT1, ANKRD17, ANKRD37, AP3B2, ARF1, ARHGEF7,
ARIH2, ASIC3, ASNS, ATAD2B, ATP9A, B4GALT6, BCAR3, BDNF, BLTP2, BOLA3, BORCS8, BORCS8-MEF2B, BRD7, BTRC, CA7, CACNA1G, CALN1, CARD14, CASTOR2, CASTOR3P, CATSPER2, CCDC120, CCDC121, CCDC22, CCDC74A,
CCDC74B, CCT7, CDC14B, CDC14C, CEBPZ, CELF1, CEP120, CERKL, CFAP44, CFAP69, CFLAR, CHRAC1, CHST13, CLK1, CNTROB, COL1A1, COX10, COXFA4L2, CPEB1, CPNE1, CREBZF, CROCC, CTNNA3, CYB561A3, CYB5D1,
CYP21A1P, CYP21A2, DAW1, DERL1, DET1, DHDDS, DHRS13, DIABLO, DLG1, DNAH17, DNAH2, DNAL4, DOLK, DOP1B, DPP7, DRC11, DSTN, DTD1, DTYMK, DUSP6, ECD, ECE2, ECSIT, EDEM2, EDNRA,
EFCAB3, EGR2, EHBP1, EIF3J, ELAVL2, ELK4, ELL, ELOA, ENOX1, ENOX2, EPHB1, EPHB2, ERBB4, ERC2, ERI3, FAM110B, FAM114A1, FAM120C, FAM149B1, FAM151B, FAM20A, FANK1, FAT3, FBLN2, FBN1,
FBXL13, FDPS, FGD5, FKBP8, FLOT2, FMNL1, FOXK1, FRK, FRMD3, G6PC3, GABPB2, GALNT7, GARRE1, GAS6, GCFC2, GCLC, GCNT7, GDF15, GLG1, GLTPD2, GNB4, GON4L, GPATCH2, GPKOW, GPN1,
GPR107, GPR132, GPR85, GRAMD1B, GSTM4, HAT1, HDAC9, HDHD5, HILPDA, HIRA, HOMER1, HOOK3, HORMAD2, HOXB5, HOXB6, HOXC10, HOXC4, HOXC6, HSD17B1, HSD17B14, HTR2C, IFRD1, ILRUN, IP6K2, IQCN,
ISYNA1, JMJD4, JMY, JUND, KCNQ1, KCTD21, KDM5C, KDM8, KIAA1217, KIAA1671, KIF24, KIZ, KLHDC9, KLHL14, KLHL22, KXD1, LAIR1, LAIR2, LAMA2, LDHA, LIMS1, LIN7A, LIN7C, LIPI, LMAN2L,
LPP, LRBA, LRP8, LRRC25, LSM4, LYST, MACROD2, MAGEA1, MAGEA10, MAGEA11, MAGEA12, MAGEA2, MAGEA2B, MAGEA3, MAGEA4, MAGEA6, MAGEA8, MAGEA9, MAGEA9B, MAGI2, MAGIX, MANBA, MATR3, MAZ, MBOAT1,
MBTPS1, MCPH1, MDM4, MED4, MEF2B, MELTF, METTL15, METTL15P1, MICAL2, MINK1, MLF2, MLH1, MMAA, MMACHC, MMP25, MMS22L, MOBP, MPDU1, MRPL19, MYCBP2, MYLK, MYO1E, MYO3B, MZT2A, MZT2B,
N4BP2, NAV2, NCBP2, NCBP2L, NDST3, NEK3, NGF, NGRN, NHERF4, NKD1, NNT, NR2C2, NR3C1, NR4A3, NR6A1, NRG2, NRG3, NRP1, NTN4, NUDT5, NUP58, NYX, OCA2, OPCML, OSBPL6,
OTUD6B, PACSIN1, PAK1IP1, PALLD, PAPPA, PARD3, PARD3B, PASK, PAWR, PBX3, PCDH11X, PCDH11Y, PCDH17, PCDH7, PCDHGA1, PCDHGA10, PCDHGA11, PCDHGA12, PCDHGA2, PCDHGA3, PCDHGA4, PCDHGA5, PCDHGA6, PCDHGA7, PCDHGA8,
PCDHGA9, PCDHGB1, PCDHGB2, PCDHGB4, PCDHGB5, PCDHGB6, PCDHGB7, PCDHGB8P, PCDHGC3, PCDHGC4, PCDHGC5, PCSK7, PDCD6IP, PDE4C, PDGFC, PDIK1L, PDK2, PEBP4, PGAM1, PGAM4, PGAP2, PGPEP1, PHC2, PHIP, PHYHIPL,
PIKFYVE, PLCE1, PLD5, PLEK, PLEKHA4, PLP2, PLXNA4, PNISR, POLA1, POM121, POM121B, POM121C, POP4, PPARD, PPM1H, PPP1R9A, PPP2R1A, PPP2R2D, PPP2R5A, PRAF2, PRDM11, PRRC2B, PRRT2, PRSS38, PRXL2A,
PSMD14, PTN, PTPRG, PTPRM, RAB34, RABGAP1L, RALGPS2, RANBP2, RARS2, RASSF4, RBBP8, RBM14, RBM14-RBM4, RBMX, RCBTB2, RCL1, RFXANK, RHPN1, RMP64, RNASEH1, RNF121, RNF170, ROBO2, ROR1, RPS10,
RPS7, RREB1, RTN4IP1, RUNDC3A, S1PR5, SCARB2, SCCPDH, SDK2, SEC61A2, SEMA6D, SEZ6L, SHC3, SHMT2, SIPA1L3, SLC12A2, SLC15A1, SLC24A2, SLC24A3, SLC25A13, SLC41A1, SLC44A3, SLC4A4, SMARCE1, SMG7, SNAP47,
SNTG2, SOD2, SOX15, SPDEF, SPON2, SRSF1, SSBP4, SSX1, SSX2, SSX2B, SSX3, SSX4, SSX4B, SSX5, SSX6P, SSX7, SSX8P, SSX9P, ST7, STIM2, SUN2, SUPT7L, TAF12, TANGO2, TEDC2,
TIAL1, TIMM23, TIMM23B, TIPARP, TMEM131, TMEM135, TMEM18, TMEM245, TMEM254, TMEM59, TMEM62, TMEM72, TMPRSS3, TNRC18, TNXA, TNXB, TRAPPC1, TRIM52, TRPC5, TRPM1, TSC1, TSC22D2, TSHZ2, TSLIG3A, TSPEAR,
TTC9, TUBB2A, UBE2Q1, UBE3A, UBFD1, UFM1, UFSP2, UMPS, USO1, VEGFC, VNN1, VPS13B, VWA5B2, WAC, WASH2P, WASH3P, WASH4P, WASH6P, WASHC1, WDR45, WDTC1, WFIKKN2, WFS1, WNT3A, WNT9A,
XKR4, XKR6, XPC, XPNPEP1, YJU2, YWHAE, YY1AP1, ZBTB10, ZBTB37, ZCCHC7, ZEB2, ZFAND1, ZFAND2A, ZFHX2, ZFP91, ZMYM4, ZNF136, ZNF202, ZNF282, ZNF286A, ZNF286B, ZNF287, ZNF326, ZNF449, ZNF710,
ZSWIM8

Set: PMC7092842-mmc3.xls-EV71 Vs Mock down-Unnamed 20
Study: PMC7092842
